# WM278

Organism: Homo sapiens
Source: Harmonizome dataset COSMIC Cell Line Gene CNV Profiles
Set type: cell line
Association: gene-cell line associations by copy number variation of gene across cell lines
Measurement: copy number variation by microarray

This cell line was established from skin taken from a patient with primary nodular melanoma in vertical growth phase. (BRENDA Tissue and Enzyme Source Ontology, BTO_0005480)

Low copy number (2):
- KRT16P1 (keratin 16 pseudogene 1)
- FAM47C (family with sequence similarity 47 member C)
